# global gene silencing by mRNA cleavage (GO:0098795)

Organism: Mus musculus
Source: miEAA, GO Annotations indirect mature

microRNAs (9):
mmu-miR-124-5p, mmu-miR-136-5p, mmu-miR-466q, mmu-miR-9-5p, mmu-miR-149-5p, mmu-miR-541-5p, mmu-miR-297a-5p, mmu-miR-5126, mmu-miR-181a-5p
